Organism: Homo sapiens
Source: Orphanet rare diseases and associated genes

Associated genes (3):
- AMT (aminomethyltransferase): disease-causing germline mutation(s) (loss of function), PMID:20301531
- GCSH (glycine cleavage system protein H): disease-causing germline mutation(s), PMID:20301531
- GLDC (glycine decarboxylase): disease-causing germline mutation(s), PMID:20301531

Disease: Neonatal glycine encephalopathy
Neonatal glycine encephalopathy is a frequent, usually severe form of glycine encephalopathy (GE) characterized by coma, apnea, hypotonia, seizure and myoclonic jerks in the neonatal period, and subsequent developmental delay.
Identifier: ORPHA:289857
Parent terms: is a Glycine encephalopathy
